Organism: Homo sapiens
Source: DisGeNET, all sources
Class: Neoplastic Process

Score 0.3 or more (1):
ALK

Score 0.1 to 0.3 (4):
RHOC, EGFR, ERBB2, ESR1

Score below 0.1, mostly text-mined (178):
TP53, PGR, CCN6, XIAP, EGF, PIK3CA, CD274, CAV1, ERBB3, CTNNB1, MT-CO2, NFKB1, PTGS2, MTCO2P12, AHR, AKT1, APC, CD68, COL1A1, EIF4G1, EZH2, GLI1, CXCL8, IL10, IL13,
MUC1, MYC, NOTCH3, PIK3CB, PIK3CD, PIK3CG, PTEN, PTK2, SDC1, STAT3, VEGFA, TNFSF10, RIPK2, FOXP3, ADM, PARP1, AGT, ALDH1A1, AREG, BAX, BCL2, BRCA1, BRCA2, CD1A, MS4A1,
CD40, CD44, CDK2, CCR7, COL5A1, COL10A1, CPB2, CSF1, CSF1R, CST6, CTNND1, CTSB, CTSV, CYP1B1, DHCR24, DLX4, ECT2, ERBB4, F2R, FGFR1, GLO1, GPX3, HAGH, HGF, HHEX,
IDH2, IL6, IL13RA1, IL13RA2, IL18, KDR, KRT18, KRT81, LMNA, MARCKS, MCL1, MMP1, MMP2, MMP3, MMP11, MMP12, MUC4, MYB, NFKB2, NOTCH1, TNFRSF11B, PAK1, PDGFRA, PDGFRB, PMAIP1,
CTSA, PPP3CA, PRKCZ, MAP2K7, PSEN2, RARRES1, RBM3, RHO, RPE65, S100A7, SELE, SIAH2, ST14, STAT6, TFF1, TGFA, THBD, TNF, TP73, SUMO1, UVRAG, VDR, VIM, WNT1, WNT5A,
CXCR4, H3-4, IFITM1, LGR5, TP63, INPP4B, ARHGEF7, GPRC5A, SLIT2, NHERF1, CXCL14, APOBEC3B, PUM1, BLTP2, HDAC6, SCGB1D2, NES, CKAP4, KCNQ1OT1, UBE2C, B3GAT1, TJP3, AGO2, REM1, ASCC1,
PRLH, NUSAP1, MED15, WWOX, KRT20, DGCR8, FTO, ARHGAP24, TAS2R64P, MIR10B, MIR126, MIR150, MIR155, MIR15A, MIR181C, MIR19A, MIR205, MIR21, MIR26B, MIR30B, MIR335, MIR337, MIR451A, HOTAIR, MIR1303,
MIR210HG, TMX2-CTNND1, H3P40

Disease: Inflammatory Breast Carcinoma
UMLS: C0278601
